MTMR4
Homo sapiens, miEAA, miRTarBase mature

microRNAs (25):
hsa-miR-103a-3p, hsa-miR-1180-5p, hsa-miR-124-5p, hsa-miR-125b-5p, hsa-miR-1295b-5p, hsa-miR-130b-3p, hsa-miR-136-5p, hsa-miR-15a-5p, hsa-miR-15b-5p, hsa-miR-16-5p, hsa-miR-1912-3p, hsa-miR-193b-3p, hsa-miR-195-5p, hsa-miR-218-5p, hsa-miR-376a-5p, hsa-miR-3908, hsa-miR-4255, hsa-miR-4501, hsa-miR-4761-5p, hsa-miR-6513-3p, hsa-miR-6808-3p, hsa-miR-7114-3p, hsa-miR-7848-3p, hsa-miR-7973, hsa-miR-8066
